microRNA set: reproductive senescence (GO:1990636)
Species: Mus musculus
Database: miEAA, GO Annotations indirect mature

microRNAs (2):
mmu-miR-223-3p, mmu-miR-466l-3p
